Compounds and their targets, Probes & Drugs
Organism: Homo sapiens

VARIOLIN B: CDK9 (cellular pActivity 7.58); CDK2 (cellular pActivity 7.1); EPAS1 (cellular pActivity 6.16)
PD215291: CDK9 (cellular pActivity 7.82)
PD215983: CDK9 (cellular pActivity 7.82)
PD215984: CDK9 (cellular pActivity 7.92)
PD215985: CDK9 (cellular pActivity 8.0)
PD215292: CDK9 (cellular pActivity 8.05)
dCDK9-202: CDK9 (degrader)
TP-1287: CDK9 (inhibitor; biochemical pActivity 7.08); CDK12 (biochemical pActivity 8.0)
NVP-2: CDK9 (inhibitor; biochemical pActivity 9.29; cellular pActivity 7.26)
CAPMATINIB: CDKL5 (biochemical pActivity 5.69); MET (inhibitor; biochemical pActivity 9.89; cellular pActivity 9.15; drug target)
GSK1379741A: CDKL5 (inhibitor; biochemical pActivity 5.73); PRKAG2 (inhibitor; biochemical pActivity 5.71)
SGC-CAF382-1: CDKL5 (inhibitor; biochemical pActivity 8.17; cellular pActivity 8.0)
NVS-VHL720: CDO1 (binding agent; biochemical pActivity 7.0)
PD061678: CDPK1 (biochemical pActivity 6.92); PKG (biochemical pActivity 6.92)
PURFALCAMINE: CDPK1 (biochemical pActivity 7.2)
ARTEMISININ: CDPK1 (biochemical pActivity 7.55)
PD061634: CDPK1 (biochemical pActivity 8.52); KCNH2 (biochemical pActivity 6.4); CDPK4 (biochemical pActivity 8.0)
PD174446: CDPK1 (biochemical pActivity 8.52); PKG (biochemical pActivity 8.52)
PD061567: CDPK1 (biochemical pActivity 8.7); PKG (biochemical pActivity 5.65)
BKIDC-1553: CDPK1 (biochemical pActivity 9.0)
MMV666599: CDPK4 (biochemical pActivity 6.16)
PD195371: CDR (inhibitor; covalent)
PD195374: CDR (inhibitor; covalent)
PD195377: CDR (inhibitor; covalent)
PD193513: CDU1 (inhibitor; covalent)
PD193142: CDU1 (inhibitor; covalent); L3 (inhibitor; covalent)
PD243640: CDYL (biochemical pActivity 5.31); CBX7 (biochemical pActivity 4.07); FTL (biochemical pActivity 4.45)
CDYL-IN-1: CDYL (biochemical pActivity 6.3); CDYL2 (biochemical pActivity 4.14); CBX7 (biochemical pActivity 4.79)
GNE-375: CECR2 (biochemical pActivity 5.53); BRD7 (biochemical pActivity 6.96); BRD9 (biochemical pActivity 8.4; cellular pActivity 7.89)
PD145347: CECR2 (biochemical pActivity 5.7)
PD145350: CECR2 (biochemical pActivity 5.89)
PD215226: CECR2 (cellular pActivity 5.84); BPTF (cellular pActivity 6.92); BRD9 (cellular pActivity 7.74)
PD193120: CEL5A (inhibitor; covalent)
PD195188: CEL5D (inhibitor; covalent)
PD193282: CEL7B (inhibitor; covalent)
Elasnin : CELA1 (biochemical pActivity 4.16); ELANE (biochemical pActivity 4.03)
PD183583: CELA1 (biochemical pActivity 4.39); CELA2A (biochemical pActivity 6.62)
FR-901451: CELA1 (biochemical pActivity 6.57); CELA2A (biochemical pActivity 6.57); ELANE (biochemical pActivity 8.0)
Acetyl-Ala-Ala-Pro-Ala-trifluromethane: CELA1 (biochemical pActivity 6.82); CELA2A (biochemical pActivity 6.82)
MOLASSAMIDE: CELA1 (biochemical pActivity 7.5)
